Organism: Homo sapiens
Source: DSigDB
Evidence: approved drug, PubChem bioassay activity

Targets (35):
- HTR2C (5-hydroxytryptamine receptor 2C): IC50 3.347 uM; Ki 4.7 uM; Ki 7.24436 uM
- ADRA2C (adrenoceptor alpha 2C): IC50 1.845 uM
- SLC6A2 (solute carrier family 6 member 2): IC50 1.836 uM
- TDP1 (tyrosyl-DNA phosphodiesterase 1): Potency 16.3601 uM; Potency 26.6086 uM; Potency 29.8554 uM
- HRH2 (histamine receptor H2): IC50 1.166 uM
- KCNH2 (potassium voltage-gated channel subfamily H member 2): IC50 0.01 uM; IC50 0.0268 uM; IC50 0.02692 uM; IC50 0.0281 uM
- ADRA1D (adrenoceptor alpha 1D): IC50 0.084 uM
- HTR1A (5-hydroxytryptamine receptor 1A): Ki 3.6 uM
- CYP3A4 (cytochrome P450 family 3 subfamily A member 4): Potency 3.1623 uM
- DRD5 (dopamine receptor D5): Ki 0.038 uM; Ki 0.048 uM; Ki 0.058 uM
- HTR2A (5-hydroxytryptamine receptor 2A): IC50 0.075 uM; Ki 0.12 uM; Ki 0.16596 uM; Ki 0.435 uM
- DRD2 (dopamine receptor D2): Ki 0.00016 uM; Ki 0.00044 uM; Ki 0.000603 uM; Ki 0.00066 uM
- SIGMAR1 (sigma receptor chaperone 1): Ki 0.00166 uM; Ki 0.0021 uM; Ki 0.0046 uM; Ki 0.00776 uM
- CHRM5 (cholinergic receptor muscarinic 5): IC50 3.89 uM
- DRD3 (dopamine receptor D3): Ki 0.00096 uM; Ki 0.002 uM; Ki 0.0022 uM; Ki 0.0025 uM
- ADRA2B (adrenoceptor alpha 2B): IC50 1.354 uM
- GMNN (geminin DNA replication inhibitor): Potency 20.5962 uM
- ADRA2A (adrenoceptor alpha 2A): IC50 4.973 uM
- CHRM1 (cholinergic receptor muscarinic 1): Ki 1.6 uM; IC50 5.5 uM
- AR (androgen receptor): AR Potency (uM) 29.8493 uM; AR Potency (uM) 40.8562 uM; Potency 61.1306 uM
- DRD1 (dopamine receptor D1): Ki 0.00617 uM; Ki 0.082 uM; Ki 0.107 uM; IC50 0.11 uM
- CYP2D6 (cytochrome P450 family 2 subfamily D member 6 (gene/pseudogene)): Potency 5.0119 uM; Potency 6.3096 uM; Potency 15.8489 uM
- IL1B (interleukin 1 beta)
- HTR2B (5-hydroxytryptamine receptor 2B): IC50 2.05 uM
- MTOR (mechanistic target of rapamycin kinase): Potency 23.2809 uM
- EBP (EBP cholestenol delta-isomerase): Ki 0.19 uM
- HRH1 (histamine receptor H1): Ki 0.44 uM; IC50 2.781 uM
- OPRM1 (opioid receptor mu 1): IC50 2.443 uM
- SLC6A4 (solute carrier family 6 member 4): Ki 1.8 uM; IC50 3.386 uM
- CHRM4 (cholinergic receptor muscarinic 4)
- HTR6 (5-hydroxytryptamine receptor 6): Ki 6.0 uM
- HTR7 (5-hydroxytryptamine receptor 7)
- HTR1D (5-hydroxytryptamine receptor 1D)
- NR1I2 (nuclear receptor subfamily 1 group I member 2): Potency 7.9433 uM
- DRD4 (dopamine receptor D4): Ki 0.0014 uM; Ki 0.0019 uM; Ki 0.0022 uM; Ki 0.0023 uM

Compound: haloperidol
